Organism: Mus musculus
Source: Gene Ontology annotations
Aspect: biological process
Evidence codes: IBA biological aspect of ancestor; IDA direct assay; IEA electronic annotation; IGI genetic interaction; IMP mutant phenotype; ISO sequence orthology; ISS sequence or structural similarity

Genes annotated directly (11):
- Fign (fidgetin): involved in, IBA
- Fignl1 (fidgetin-like 1): involved in, IBA
- Fignl2 (fidgetin-like 2): involved in, IMP PMID:25756798; IBA; IEA; ISO
- Katna1 (katanin p60 (ATPase-containing) subunit A1): acts upstream of or within, IGI with Ttll6 PMID:20530212 | involved in, IEA; IBA; ISO
- Katnal1 (katanin p60 subunit A-like 1): acts upstream of or within, IDA PMID:22654668 | involved in, IEA; IBA; ISO
- Katnal2 (katanin p60 subunit A-like 2): involved in, IBA; IEA
- Katnb1 (katanin p80 (WD40-containing) subunit B 1): involved in, IEA; ISO
- Lzts2 (leucine zipper, putative tumor suppressor 2): involved in, IEA
- Spast (spastin): acts upstream of or within, IDA PMID:20530212; IGI with Ttll11 PMID:20530212; IGI with Ttll6 PMID:20530212; IMP PMID:20530212 | involved in, ISS; IBA; IEA; ISO
- Ttll11 (tubulin tyrosine ligase-like family, member 11): acts upstream of or within, IDA PMID:20530212; IGI with Spast PMID:20530212
- Ttll6 (tubulin tyrosine ligase-like family, member 6): acts upstream of or within, IDA PMID:20530212; IGI with Katna1 PMID:20530212; IGI with Spast PMID:20530212

GO term: microtubule severing
The process in which a microtubule is broken down into smaller segments. Severing enzymes remove dimers from the middle of the filament to create new ends, unlike depolymerizing kinesins that use ATP to uncap microtubules at their ends.
Identifier: GO:0051013
Parent terms: is a microtubule cytoskeleton organization
